Organism: Gallus gallus
Source: Gene Ontology annotations
Aspect: biological process
Evidence codes: IEA electronic annotation

Genes annotated directly (1):
- DTWD2 (DTW domain containing 2): involved in, IEA

GO term: glycoRNA biosynthetic process
The posttranscriptional addition of a carbohydrate or carbohydrate derivative unit to residues in an RNA molecule. GlycoRNA consists of RNAs modified with secretory N-glycans that are presented on the cell surface.
Identifier: GO:0141217
Synonyms: glycoRNA biosynthesis; RNA glycosylation
Parent terms: is a RNA processing
